# resistance to chemicals: increased (hydrogenselenite)

Organism: Saccharomyces cerevisiae S288C
Source: Saccharomyces Genome Database phenotype annotations

Genes whose perturbation gives this phenotype (1):
- JEN1 (monocarboxylate/H+ symporter): null, classical genetics PMID:20861301

Parent terms: is a resistance to chemicals: increased
